# PD229958

Organism: Homo sapiens
Source: Probes & Drugs

Targets (14):
- ALDH1A1 (aldehyde dehydrogenase 1 family member A1): biochemical pActivity 4.35
- ALOX12 (arachidonate 12-lipoxygenase, 12S type): biochemical pActivity 4.6
- ALOX15 (arachidonate 15-lipoxygenase): biochemical pActivity 5.4
- DNAB: biochemical pActivity 4.72
- FFP: biochemical pActivity 4.3
- FTL (ferritin light chain): biochemical pActivity 4.45
- GAA (alpha glucosidase): biochemical pActivity 4.3
- HSD17B10 (hydroxysteroid 17-beta dehydrogenase 10): biochemical pActivity 5.8
- L3MBTL1 (L3MBTL histone methyl-lysine binding protein 1): biochemical pActivity 4.4
- LMNA (lamin A/C): biochemical pActivity 4.45
- MAPT (microtubule associated protein tau): biochemical pActivity 4.6
- NPSR1 (neuropeptide S receptor 1): biochemical pActivity 5.1
- PKM (pyruvate kinase M1/2): biochemical pActivity 7.35
- RAD51 (RAD51 recombinase): biochemical pActivity 5.09
